Set: Kidney-L1-Schwann
Species: Homo sapiens
Database: Enrichr library Azimuth 2023
Set type: marker genes of a cell type
Resource: https://azimuth.hubmapconsortium.org/

Genes (9):
NRXN1, ZNF536, CADM2, STARD13, SCN7A, EPB41L2, PRIMA1, NCAM1, ADGRB3
